GO term: DNA topoisomerase type II (double strand cut, ATP-hydrolyzing) activity
Species: Candidozyma auris
Database: Gene Ontology annotations
Description: Catalysis of a DNA topological transformation by transiently cleaving a pair of complementary DNA strands to form a gate through which a second double-stranded DNA segment is passed, after which the severed strands in the first DNA segment are rejoined, driven by ATP hydrolysis. The enzyme changes the linking number in multiples of 2.
Identifier: GO:0003918
Synonyms: DNA topoisomerase type II activity
Parent terms: is a DNA topoisomerase activity; is a ATP-dependent activity, acting on DNA
Aspect: molecular function
Evidence codes: IEA electronic annotation

Genes annotated directly (3):
- B9J08_000499: enables, IEA
- CJI97_002066: enables, IEA
- CJI97_003496: enables, IEA
